Encephalitozoon intestinalis ATCC 50506: curated Gene Ontology annotations
Source: UniProt-GOA
Evidence codes: ISS sequence or structural similarity

cytoplasm (cellular component, GO:0005737)
- Eint_041160 (Inosine triphosphate pyrophosphatase): located in, ISS

ITP diphosphatase activity (molecular function, GO:0036220)
- Eint_041160: enables, ISS

XTP diphosphatase activity (molecular function, GO:0036222)
- Eint_041160: enables, ISS

dITP diphosphatase activity (molecular function, GO:0035870)
- Eint_041160: enables, ISS
